Organism: Gallus gallus
Source: Gene Ontology annotations
Aspect: molecular function
Evidence codes: IBA biological aspect of ancestor; IEA electronic annotation; ISS sequence or structural similarity; TAS traceable author statement

Genes annotated directly (2):
- PCK2: enables, TAS PMID:14653465; TAS PMID:7275964; TAS PMID:8399801; TAS PMID:9039828; 5 more
- PCK1: enables, TAS PMID:14653465; TAS PMID:7275964; TAS PMID:8399801; TAS PMID:9039828; 5 more

GO term: phosphoenolpyruvate carboxykinase (GTP) activity
Catalysis of the reaction: GTP + oxaloacetate = GDP + phosphoenolpyruvate + CO2.
Identifier: GO:0004613
Synonyms: phosphoenolpyruvate carboxylase (GTP)
Parent terms: is a phosphoenolpyruvate carboxykinase activity
